NRSN2-AS1
Homo sapiens, Enrichr library lncHUB lncRNA Co-Expression

Set type: genes whose expression correlates most with the named gene across public RNA-seq samples
Resource: https://amp.pharm.mssm.edu/lnchub/

Genes (100):
- PIH1D2 (PIH1 domain containing 2)
- UBOX5 (U-box domain containing 5)
- FASTKD5 (FASTK mitochondrial RNA regulator 5)
- SOX12 (SRY-box transcription factor 12)
- VDAC2 (voltage dependent anion channel 2)
- COX5B (cytochrome c oxidase subunit 5B)
- NDUFAF5 (NADH:ubiquinone oxidoreductase complex assembly factor 5)
- CISD1 (CDGSH iron sulfur domain 1)
- NDUFB5 (NADH:ubiquinone oxidoreductase subunit B5)
- ATRAID (all-trans retinoic acid induced differentiation factor)
- MDH2 (malate dehydrogenase 2)
- LIPT2 (lipoyl(octanoyl) transferase 2)
- COX6A1 (cytochrome c oxidase subunit 6A1)
- ZCCHC3 (zinc finger CCHC-type containing 3)
- CHCHD3 (coiled-coil-helix-coiled-coil-helix domain containing 3)
- RPS10 (ribosomal protein S10)
- HIGD2A (HIG1 hypoxia inducible domain family member 2A)
- COQ9 (coenzyme Q9)
- MRPL3 (mitochondrial ribosomal protein L3)
- MIX23 (mitochondrial matrix import factor 23)
- TMEM238 (transmembrane protein 238)
- ATP5MG (ATP synthase membrane subunit g)
- NDUFA12 (NADH:ubiquinone oxidoreductase subunit A12)
- ATP5F1C (ATP synthase F1 subunit gamma)
- BOLA3 (bolA family member 3)
- CTU1 (cytosolic thiouridylase subunit 1)
- MRPL34 (mitochondrial ribosomal protein L34)
- PDHA1 (pyruvate dehydrogenase E1 subunit alpha 1)
- DUSP28 (dual specificity phosphatase 28)
- CYCS (cytochrome c, somatic)
- SHLD1 (shieldin complex subunit 1)
- COXFA4 (cytochrome c oxidase associated subunit FA4)
- SLC25A40 (solute carrier family 25 member 40)
- DMAC1 (distal membrane arm assembly component 1)
- ARMC10 (armadillo repeat containing 10)
- ORC4 (origin recognition complex subunit 4)
- PRR7 (proline rich 7, synaptic)
- ZDHHC23 (zDHHC palmitoyltransferase 23)
- COX7C (cytochrome c oxidase subunit 7C)
- PARS2 (prolyl-tRNA synthetase 2, mitochondrial)
- AGBL5 (AGBL carboxypeptidase 5)
- C4orf36 (chromosome 4 open reading frame 36)
- KATNAL2 (katanin catalytic subunit A1 like 2)
- NDUFAF4 (NADH:ubiquinone oxidoreductase complex assembly factor 4)
- C20orf96 (chromosome 20 open reading frame 96)
- ARL6 (ARF like GTPase 6)
- NANP (N-acetylneuraminic acid phosphatase)
- RHEB (Ras homolog, mTORC1 binding)
- CSNK2A3 (casein kinase 2 alpha 3)
- AP5S1 (adaptor related protein complex 5 subunit sigma 1)
- LZTS3 (leucine zipper tumor suppressor family member 3)
- TOMM20L (translocase of outer mitochondrial membrane 20 like)
- FTCDNL1 (formiminotransferase cyclodeaminase N-terminal like)
- IDH3B (isocitrate dehydrogenase (NAD(+)) 3 non-catalytic subunit beta)
- SMIM26 (small integral membrane protein 26)
- CSNK2A1 (casein kinase 2 alpha 1)
- MCRIP2 (MAPK regulated corepressor interacting protein 2)
- TMEM230 (transmembrane protein 230)
- ATP5MK (ATP synthase membrane subunit k)
- TMLHE (trimethyllysine hydroxylase, epsilon)
- KGD4 (alpha-ketoglutarate dehydrogenase subunit 4)
- COX7B (cytochrome c oxidase subunit 7B)
- CS (citrate synthase)
- MAVS (mitochondrial antiviral signaling protein)
- TMEM267 (transmembrane protein 267)
- TATDN1 (TatD DNase domain containing 1)
- RBCK1 (RANBP2-type and C3HC4-type zinc finger containing 1)
- ATP5MC3 (ATP synthase membrane subunit c locus 3)
- ATP6V1B1 (ATPase H+ transporting V1 subunit B1)
- SNRPB2 (small nuclear ribonucleoprotein polypeptide B2)
- ATP5MF (ATP synthase membrane subunit f)
- MKKS (MKKS centrosomal shuttling protein)
- NDUFB4 (NADH:ubiquinone oxidoreductase subunit B4)
- ATP5PB (ATP synthase peripheral stalk-membrane subunit b)
- PET117 (PET117 cytochrome c oxidase chaperone)
- ZNF503 (zinc finger protein 503)
- C2orf15 (chromosome 2 open reading frame 15)
- ABRAXAS1 (abraxas 1, BRCA1 A complex subunit)
- DUS4L (dihydrouridine synthase 4 like)
- PSMF1 (proteasome inhibitor subunit 1)
- UQCC1 (ubiquinol-cytochrome c reductase complex assembly factor 1)
- SDHAF4 (succinate dehydrogenase complex assembly factor 4)
- ZNF771 (zinc finger protein 771)
- DUSP15 (dual specificity phosphatase 15)
- UQCRC2 (ubiquinol-cytochrome c reductase core protein 2)
- COX7A2 (cytochrome c oxidase subunit 7A2)
- CYC1 (cytochrome c1)
- COX5A (cytochrome c oxidase subunit 5A)
- NDUFB3 (NADH:ubiquinone oxidoreductase subunit B3)
- CFAP68 (cilia and flagella associated protein 68)
- ATP6V0C (ATPase H+ transporting V0 subunit c)
- SDHD (succinate dehydrogenase complex subunit D)
- COX8A (cytochrome c oxidase subunit 8A)
- CHCHD10 (coiled-coil-helix-coiled-coil-helix domain containing 10)
- SLC25A3 (solute carrier family 25 member 3)
- ATP5F1B (ATP synthase F1 subunit beta)
- PMPCB (peptidase, mitochondrial processing subunit beta)
- TRUB1 (TruB pseudouridine synthase family member 1)
- DLAT (dihydrolipoamide S-acetyltransferase)
- NDUFA5 (NADH:ubiquinone oxidoreductase subunit A5)
